BL4520 (SMARCA1)
Homo sapiens, Harmonizome dataset NURSA Protein Complexes

Set type: protein complex
Association: protein-protein complex associations by identification of protein in complex recovered using IP-MS
Measurement: protein complex by immuno-precipitation followed by mass spectrometry

Genes (15):
DBT, DCD, DLAT, DLST, HSPA1L, HSPA8, NUCLEOLIN, PDHX, RPL7, RPL8, SAMD9, TOP2A, TUBA1C, TUBB, WDHD1
